GO term: tRNA wobble base lysidine biosynthesis
Species: Candida albicans SC5314
Database: Gene Ontology annotations
Description: The process in which the carbonyl of cytosine at position 34 of a tRNA is post-transcriptionally replaced by lysine.
Identifier: GO:0002136
Parent terms: is a tRNA wobble cytosine modification
Aspect: biological process
Evidence codes: IBA biological aspect of ancestor

Genes annotated directly (1):
- CAALFM_C604510CA (uncharacterized protein): involved in, IBA
